MEK2 (mitogen-activated protein kinase kinase 2)
Homo sapiens, KEA3, The Kinase Library library

Content: substrates predicted from peptide-array kinase motifs

Predicted substrates (851):
AAMDC, AAMP, AATF, ABI1, ABL1, ABL2, ABLIM1, ABR, ACTA1, ACTA2, ACTB, ACTC1, ACTG1, ACTG2, ACTN2, ACTR10, ACVR1B, ADAM9, ADAMTSL1, ADAR, ADARB1, ADD1, ADGRE5, ADRA1A, AFAP1,
AFDN, AGAP2, AGFG1, AGL, AGMO, AGTR1, AHNAK, AICDA, AIP, AKAP13, AKT1, AKT2, AKT3, ALDH18A1, ALDOA, ALKBH5, ALYREF, AMER1, AMOT, AMPH, ANKRD10, ANKRD26, ANO6, ANXA1, ANXA2,
ANXA6, AP2B1, APLP2, APOBEC3G, AQP1, ARAF, AREL1, ARHGAP21, ARHGAP32, ARHGEF18, ARHGEF26, ARPC1A, ARPC4, ARPC4-TTLL3, ARVCF, ATG5, ATP2B1, ATP2B4, ATP6V1D, ATR, ATXN2, AURKA, AURKB, AURKC, BAIAP2,
BAIAP2L1, BANK1, BAX, BCAR3, BCR, BLTP1, BLVRA, BMP2K, BNC1, BNIP3, BORCS6, BRAF, BRAT1, BRCA1, BRD1, BRD8, BUD13, C2CD4C, CA2, CACNA1S, CAD, CALCOCO2, CAMK2A, CAMK2B, CAMK2D,
CAMK2G, CAMK4, CAMSAP2, CAPN1, CAPZB, CASKIN1, CASP8AP2, CASP9, CASR, CAVIN2, CBL, CBX3, CCDC6, CCDC85C, CCKBR, CCM2, CCM2L, CCNY, CD40, CD99L2, CDC25B, CDC34, CDC42BPA, CDC42EP1, CDC50A,
CDCA2, CDCA5, CDCA8, CDK11B, CDK16, CDK17, CDK2, CDKN2A, CDR2L, CELSR2, CENPF, CENPI, CENPT, CENPU, CEP104, CEP135, CEP164, CEP170, CEP72, CFAP45, CGN, CHCHD3, CHD2, CHD4, CHEK2,
CHGB, CHRM2, CINP, CKM, CLCN2, CLDN12, CLDN18, CLK1, CLK4, CLSPN, CNOT12, CPSF7, CREB1, CREBBP, CRIM1, CRTC2, CRTC3, CSNK1D, CTAGE1, CTBP2, CTDSPL2, CTNNB1, CTNND1, CWF19L2, CYBRD1,
CYP2E1, DAPP1, DCBLD1, DCBLD2, DCLK2, DCLRE1C, DCP1A, DDR1, DDX17, DDX39A, DDX39B, DEK, DES, DIP2B, DLC1, DLGAP5, DMWD, DMXL2, DNMBP, DOCK5, DOCK7, DRD3, DSCAM, DSG2, DSP,
DVL3, DYRK1A, E2F7, ECE1, ECT2, EDNRA, EEF1A1, EEF1A2, EFNB1, EGFR, EHBP1, EHBP1L1, EIF2AK2, EIF2AK4, EIF3F, EIF4B, EIF4EBP1, EIF4EBP2, EIF4EBP3, ENG, ENO1, EPB41L2, EPB41L4B, EPHA2, EPHB2,
EPHB3, EPHB4, EPS15L1, ERBB2, ERBB4, ERBIN, ESYT1, EVA1B, EXOC8, EXPH5, EZH2, FAM117B, FAM162A, FAM47E, FANCA, FASN, FBXO38, FBXW2, FCGR2A, FGA, FGG, FHL1, FHOD1, FIGN, FLII,
FLNA, FLNB, FLNC, FLOT1, FNBP1L, FOXK1, FOXK2, FOXP2, FRAS1, FRK, G6PD, GAD2, GAPDH, GAPVD1, GBF1, GCLM, GDI2, GEMIN5, GIMAP1-GIMAP5, GIPC1, GLCCI1, GOLGA4, GORAB, GP1BA, GP1BB,
GPATCH8, GPR15, GRAMD1A, GSDME, GSK3B, GSR, GTF2F1, GTF3C2, H3-3A, H3-3B, H3-4, H3C1, H3C10, H3C11, H3C12, H3C13, H3C14, H3C15, H3C2, H3C3, H3C4, H3C6, H3C7, H3C8, HAUS8,
HBB, HDAC4, HDAC7, HERC2, HIF1A, HIGD1A, HIVEP1, HNRNPA1, HNRNPA1L2, HNRNPA2B1, HNRNPA3, HNRNPC, HNRNPH1, HNRNPH2, HNRNPUL1, HOMER3, HOXC10, HRAS, HSF4, HSPB7, HTATSF1, HTT, HUWE1, HVCN1, IBTK,
IDH1, IDH2, IGF1R, IL2RA, INSR, IQGAP3, IQSEC1, IRAK1, IRF3, IRS2, ITGB3, ITGB4, ITSN2, IWS1, JAKMIP1, JARID2, JUN, KANSL1, KCNAB2, KCNQ1, KCNQ4, KIAA1671, KIF14, KIF4A, KIFC1,
KIZ, KLF10, KLF2, KLF4, KMT2A, KMT2B, KMT2D, KPNA6, KRI1, KRIT1, KRT18, KSR1, LARP1, LATS1, LATS2, LDHA, LEO1, LGALS4, LPAR1, LPAR2, LPP, LRP6, LZTS2, MAD1L1, MADD,
MAFG, MALT1, MAP1A, MAP1B, MAP2K5, MAP3K11, MAP3K20, MAP3K5, MAP3K8, MAP3K9, MAP4K2, MAP4K4, MAP7, MAPK1, MAPK3, MAPK7, MAPK8, MAPT, MARK1, MARK2, MARK3, MASTL, MATR3, MB, MBP,
MCM2, MCM3, MCM5, MDH2, MDM4, MECP2, MED1, MED29, MEF2D, MEOX2, MFF, MIA2, MICAL1, MICAL3, MICALL2, MIGA2, MINK1, MIS18BP1, MISP, MKI67, MKNK2, MOB1A, MOB1B, MPHOSPH8, MPIG6B,
MPZL2, MTCL1, MTMR10, MTOR, MUC1, MVB12B, MYBPC2, MYBPH, MYCT1, MYG1, MYH1, MYH2, MYH3, MYH4, MYH8, MYH9, MYO10, MYO18A, MYO1C, MYO1G, MYO3A, MYO9B, MYOM1, NADK, NAMPT,
NANS, NAV2, NAV3, NCAPD3, NCAPH, NCKAP1L, NCOA3, NDN, NDRG1, NDRG2, NDRG3, NEDD1, NEK9, NEMP1, NEO1, NF1, NFATC3, NFIC, NHSL3, NLGN4X, NME1, NME2, NOL9, NOXO1, NPM1,
NPR1, NQO1, NR1I2, NR1I3, NR3C1, NR4A1, NRAS, NRCAM, NUAK1, NUAK2, NUP153, NUP98, OAS2, OCLN, OSBPL10, OSBPL3, OSBPL6, OXR1, OXSR1, P2RY1, P2RY2, PABPC1, PACSIN2, PAK6, PARD3B,
PARK7, PARVA, PARVB, PASK, PBK, PBRM1, PCNT, PDCD11, PDLIM5, PDPK1, PECAM1, PELI1, PFAS, PFKM, PGK1, PGK2, PHAX, PHF8, PHRF1, PIK3CB, PIK3R4, PIP4K2A, PKM, PKN1, PKN2,
PKN3, PKP1, PKP2, PKP3, PKP4, PLA2G4A, PLD2, PLEKHA5, PLEKHA6, PLEKHH1, PLEKHM2, PLEKHN1, PLK1, PLK4, PLP1, PLPP1, PLPP2, PNCK, PNP, POF1B, POLR2E, POM121C, POTEE, POTEF, POTEI,
POTEJ, PPFIBP1, PPHLN1, PPIP5K1, PPP1R12A, PPP1R13L, PPP1R14D, PPP2R5C, PPP2R5D, PPP6R1, PPP6R2, PRAG1, PRC1, PRKAA1, PRKAA2, PRKACA, PRKACB, PRKACG, PRKAG1, PRKCA, PRKCB, PRKCE, PRKCG, PRKCH, PRKCI,
PRKCSH, PRKCZ, PRKD1, PRKRA, PRKX, PRMT5, PRPF38A, PRR5L, PRRC2A, PRRC2C, PRUNE2, PSEN1, PSMG1, PTK2, PTPN11, PTPN13, PTPN18, PTPN23, PTPN6, PTPRD, PTPRF, PTPRK, PVALB, RAB10, RAB11A,
RAB11B, RAB13, RAB1A, RAB1B, RAB25, RAB35, RAB3A, RAB3B, RAB3C, RAB3D, RAB7A, RAB8A, RAB8B, RAB9A, RABEPK, RACGAP1, RACK1, RAD17, RAD9A, RAF1, RAI1, RAI14, RALGAPA2, RAPH1, RASA1,
RASAL3, RASSF8, RBBP8, RBBP8NL, RBCK1, RBM10, RBM15, RBM15B, RBM33, RBM7, RBMX, RBMXL1, RBPJ, RCC1, RET, RFC1, RFX7, RGS3, RHOBTB3, RHPN2, RING1, RIPK3, RIPOR1, RNF181, ROCK2,
RPL12, RPL4, RPS21, RPS6KA1, RPS6KA3, RPS6KA6, RPS6KB1, RPS6KB2, RPTOR, RRAGC, RRBP1, RUNX2, RUNX3, RWDD1, SACK1B, SACK1H, SAMD9, SAPCD2, SAR1A, SARM1, SATB1, SBF2, SCAF1, SCARB2, SCYL1,
SDCBP, SDE2, SEC16A, SEC62, SELP, SELPLG, SEMA6B, SENP3, SERPINB5, SETD2, SF3B1, SGCA, SGK1, SGK2, SGK3, SH2D4B, SH3KBP1, SH3TC2, SHANK1, SHANK3, SHROOM3, SIK2, SIK3, SIPA1L1, SIPA1L2,
SLC12A1, SLC12A2, SLC12A3, SLC12A4, SLC12A5, SLC12A6, SLC12A7, SLC20A2, SLC44A2, SLC4A1, SLC6A3, SLK, SMAD1, SMAD4, SMCR8, SNRK, SNRPC, SNX12, SOCS6, SON, SORBS3, SP1, SPAG5, SPAG9, SPANXN2,
SPATA13, SPATS2, SPEN, SPG11, SRSF8, SRSF9, SSH2, STAG2, STAMBP, STARD10, STAT1, STK11, STK26, STK3, STK38, STK38L, STK4, STOX1, STX16, SUCLG1, SUPT5H, SURF2, SVIL, SYK, SYNM,
TACC3, TAGLN, TANC1, TAOK1, TAOK2, TBC1D10C, TBC1D4, TBXA2R, TCF12, TCF20, TENT5D, TERF1, TFIP11, TGFBR1, TGM3, TGOLN2, THSD1, TIRAP, TJP1, TJP2, TLN1, TMEM151A, TMEM169, TMEM230, TMEM41B,
TMEM63B, TMEM94, TMF1, TNFAIP3, TNIK, TNK2, TNS1, TNS2, TP53, TP53BP1, TPI1, TPR, TPX2, TRAF2, TRAK1, TRIOBP, TRIP6, TRPM7, TRPV4, TTC7A, TTI2, TTK, TTN, TUBA1A, TUBA1B,
TUBA1C, TUBA3C, TUBA3D, TUBA3E, TUBB, TUBB6, TVP23B, TWSG1, TXLNA, UBAP1, UBE2O, UBR4, UBR5, UBXN1, UFC1, UNC45A, UNC5CL, UNG, USP15, USP24, USP47, USP54, UTP15, VANGL1, VCL,
VDAC1, VDAC2, VDAC3, VIM, VTA1, WAC, WASHC2A, WASHC2C, WDR20, WIPF2, XPNPEP1, XRCC5, YBX2, YIF1A, ZBTB2, ZBTB21, ZC3H13, ZFHX4, ZFYVE19, ZMYM4, ZNF174, ZNF318, ZNF395, ZNF574, ZNF609,
ZNF687
